# IRAK4 (interleukin 1 receptor associated kinase 4)

Organism: Homo sapiens
Source: KEA3, The Kinase Library library
Content: substrates predicted from peptide-array kinase motifs

Predicted substrates (917):
CDC5L, CDKN2A, GSK3A, CYTH1, KLF4, TBC1D4, LRRC8B, WDR62, SUN2, CACNA1B, PRKACB, STX7, KCNK12, PPP2R5E, HOXA9, RNMT, TKFC, HMG20A, PPP1R10, SRSF4, CFLAR, FAM171A2, DOCK7, ATRX, EZH2,
ATP8B1, TACC2, HEXIM1, GPR161, CDK17, FMNL2, DAAM2, PDS5B, AMPH, GFAP, SBDS, POLR3D, STXBP5, AURKB, BYSL, MBTD1, UBR5, AHNAK, RAB11FIP5, SLX9, KCNJ12, TNNI3, TAF2, DAXX, TICRR,
MAPT, STXBP3, HSP90B1, CDCA8, RPL19, HIPK2, H2AC6, MAP3K11, GNAO1, FRS2, PLEK, PEBP1, TERF2IP, NIFK, SHC1, TRPM8, WASHC2C, GNAI2, SYNPO, ATP5F1B, DDX3X, MYH1, SECISBP2L, PTPRZ1, BNC1,
PTPN6, ELAPOR1, HNRNPA2B1, BTN3A3, PRRC2A, ARHGAP10, RAPGEF3, DAPK3, SRRM2, ARHGEF40, TRMO, NOP56, CCNY, TOPBP1, SRF, ZDHHC5, HTT, TTBK1, ZDHHC8, RPTOR, CHD1, IRS2, SH3BP4, UBA6, BAD,
AR, BRSK1, KATNIP, NIPBL, SRC, NHSL2, PLEC, DMWD, ZMYM4, PHF3, RASIP1, PHKG2, DSP, FXYD3, DRD2, PSEN1, SCNM1, MARCKS, ILF3, CSNK2B, UCKL1, CDC42BPB, KCNK9, RAP1GAP2, LLGL2,
KCTD10, NF1, CAVIN1, AQP9, NCAPD3, EI24, LPAR1, AKT1, SETD2, SART1, ADCY5, CYTH2, HNRNPUL1, CD5, RBM17, PPP1R16B, PER1, DNMBP, DOCK2, NKX3-1, EIF1, RGS9, CDK13, DGAT1, ZNF24,
NCF1, ZNRF2, ERBIN, DMAP1, KCNH2, STK38L, NELFE, RAB42, SPNS1, SF1, TRRAP, H3C2, H1-10, CARD11, LMNA, SHANK3, SON, H3C8, RHPN2, PTGER4, H3C4, CDC25B, DUOX1, CAMSAP1, MYBBP1A,
PDLIM3, PARP4, RASGRP1, BCCIP, LRRC40, CACNG2, IMMT, INTS9, PRM2, PLK1, ADD2, DEPDC5, LYST, FKBP15, PHKA1, ARCN1, LIMD2, KIF2A, NHSL3, HNF4A, REV3L, RGS12, EML3, GMPR2, DAPP1,
KLHL25, IL2RA, PKD2, CKAP2, GATA4, DCLRE1A, H2AC18, RRAD, DNAJB1, PDE4D, ARHGAP35, STK39, SRSF5, MYG1, TCF12, ZC3HAV1, TTN, PHKA2, IRAK1, RPL7, ARHGEF18, HAUS8, SLC14A2, PPP1R1A, ERBB2,
EDC3, PROSER2, PPIF, CLK2, MYOF, ABCB1, GRIK1, MAP3K3, TMEM201, ARHGAP32, CHEK2, NEDD4L, HNRNPCL1, SPAG9, SETD1A, SUCO, NDRG2, COPS5, PLD2, GNAT2, ADRB1, EGFR, EIF4B, ARMC1, P3H3,
JMJD6, SEPTIN1, SPECC1L, CASP7, SSH1, SRSF2, STK38, SELENON, NEBL, APOBEC1, KCNAB2, HMGN1, CARHSP1, TUBA3C, SARS1, PRP4K, TRA2A, CCT7, SQSTM1, DOCK10, MAP4K1, GIT1, ZCCHC17, GLUL, RGS10,
RCC1, WDR11, TFE3, PLEKHA5, MITF, MCM4, RPS3A, LMNB1, GNA15, TFAM, TUBA1A, ARHGAP15, TBC1D5, DIAPH1, USP13, NRG3, HNRNPA0, SPN, SLC18B1, CIC, EPB41L3, NCAPH, JPH2, ARHGEF28, PHKB,
TCF3, DLG1, BCL11A, PIP5K1A, RPL13A, MAD1L1, GIPC1, PLEKHA3, MCF2L, S1PR1, PRPF38B, CSDE1, ITPKB, BCL11B, COIL, SF3B1, MSANTD4, DGKG, CASR, BICD1, DAPK1, PKP2, SELL, H3C12, MYO3A,
PPFIBP1, GNAT1, ARHGAP21, FASN, IRS1, RASAL3, H3C7, NOP58, BIRC6, BLVRA, TBCB, KIF13B, HRH1, NFKB2, CDK12, TERF1, ZRANB1, PLEKHN1, SLK, KIF4A, LIMK1, RAN, ADRA2A, NUP93, TP53,
H3C11, RSL1D1, TBC1D13, ITGB3BP, RASGRP3, MYH14, TREML1, PDE3A, PTPN22, SCN5A, FOSL2, PPP2R5A, ZNF185, PGM1, MACF1, RGS3, REEP4, PAK1, CXCR4, BPTF, EIF2AK3, KIF20A, FRYL, ARHGAP11A, SEC16A,
KCNN2, ARHGEF2, CTDSPL2, NADK, GUCA1B, DPF2, CHD8, ARVCF, RAD9A, SPATA18, H1-4, CCND1, NFATC1, MYBL2, TRA2B, SRSF8, APOBEC3B, CLDN18, ACSS2, ARF3, WDR13, HNRNPL, FGG, MIDEAS, KAT5,
PHLPP1, CCPG1, MYH7, DACT1, ANXA2, RAD51, JMY, AGAP2, KLF10, GGA3, F11R, PDPK1, ACLY, FAM114A2, GATA3, LCMT1, KNL1, EIF4ENIF1, MTUS1, ARHGDIA, ELAVL1, GOLGA4, DPYSL2, H1-2, VRK1,
PTOV1, ADD3, ADCY2, BNIP3L, BICDL2, TUBA1B, CLK1, ZKSCAN1, CORO1A, ERN1, ADRA1D, BAZ2A, KIAA0408, PRKD1, CYTH3, NUMA1, H2AX, ARGLU1, SRRM1, LIMA1, AFDN, P2RY2, VTN, MAP3K7, RGS2,
KMT2D, PGBD3, DOT1L, LRP2, GPATCH8, CDC23, TPPP, ATP5F1A, SMCHD1, SLC45A4, UBE2O, BID, INCENP, CABLES2, HNRNPLL, REPS2, PRM1, PLD1, H3C1, CFL1, MAPK8, SYNM, LARP1, ZNF462, KTN1,
RSRC2, SRSF6, FAM53C, GNAS, SRSF10, NUP133, RASAL2, NHERF1, HASPIN, VTI1B, ORAI1, RAP1B, PPP1R3G, ABI1, SLC9A1, SLC1A3, NEK9, MYH6, SRSF7, RIF1, DDX5, TSC22D4, PELI1, FGD3, IRS4,
MASTL, CSNK1D, SNRNP27, MBP, ZZEF1, NACA, CASP6, POLR1G, TANC1, FRMD8, SPIN1, TOR4A, KCNC4, TNNT2, SAFB, GNAT3, COBLL1, KIF2C, DDX54, NPAT, PRKACG, ANLN, LSM14A, OBI1, ZBTB44,
NUAK1, PITPNA, H1-3, POM121C, NHSL1, ZEB2, UTP20, INPP5F, TRIM28, CLDN12, FOXO1, SUN1, CAD, TRPC5, NUCKS1, MLLT6, AKAP5, SMTNL2, EFCAB14, NAV3, AKAP13, ARHGEF10, ASAH1, MEPCE, SRSF1,
MICALL1, PSMB7, GNAL, PIMREG, EIF2AK1, TTC39B, KIAA1671, MAPKAP1, BAIAP2L2, PYGO2, BLTP2, NHEJ1, GAS2L1, PHLDB2, TACC3, SAV1, ARPC1B, BOD1L1, AKAP12, USP35, NOXO1, SPIRE1, DYNC1LI1, TACC1, CLK3,
BRD1, PTGDR2, CCDC6, ATRIP, PALLD, BCR, TACSTD2, CHCHD3, ZC3HC1, EMSY, PLA2G4A, BRWD3, GATA2, HNRNPCL2, TMEM238, CD36, MSX2, ADRA1A, OSTM1, CASKIN2, HPSE, ARHGAP30, VDR, LBR, RBM39,
CDC27, RNF111, LRRC8A, CABLES1, PALS2, PIP4K2A, MYO1C, BMPER, IDH1, AHR, GATA1, MYL9, DMXL1, PIP4K2C, DOP1A, TP53BP1, EPRS1, KCNAB1, KIF23, TNS1, GABRB3, PIP5K1C, FAM53B, SLC4A4, EIF2AK2,
KDM1A, GMNN, PDE3B, PRICKLE3, MLF2, RMDN3, TERT, KATNA1, RASSF1, SHROOM1, SYNJ1, NUMB, HNRNPCL4, H2AC21, ADRB2, CDC25A, FGF2, KIT, DDX39A, GNAI3, KIF3B, SPRY2, HUWE1, HMGB1, SLC18A2,
ELF2, GNAI1, CTNND1, HNRNPCL3, H2BC3, HNRNPK, ARHGAP19, RBM25, ATR, CNP, NR1I3, MOB1B, BAZ2B, ZNF638, SYBU, PACSIN2, ATF2, NR2F6, CCDC86, PLEKHG3, HCLS1, CNR1, RALA, LYSMD4, CARMIL1,
PPHLN1, APC, MAPK9, CLK4, ATIC, RAP1A, NOC2L, HMGN5, PPM1H, AGO2, THRAP3, USP32, GEM, RUNX3, PHF6, WASHC2A, SOX9, RHBDF2, GSK3B, MARCKSL1, RPS7, CLCN1, DNTTIP1, FHOD1, ATOX1,
IFI16, RHOA, ZC3H14, ZNF444, EAPP, ABHD11, DONSON, SRSF3, ACAP1, CPSF7, LLGL1, GNAQ, POM121, NSMCE4A, MAPK10, DOCK1, CHEK1, KPNA3, ZNF830, MAST1, NEDD1, RAP1GAP, MAP2K2, FGD4, NOX5,
MCM2, TET2, SPEN, RNF123, PHF2, PLCH1, DSCAM, NOS3, PKP4, ARF1, PRRC2B, AKNA, FRK, STX4, PIKFYVE, NDRG3, VIPR1, HSPA5, PPARGC1A, CEP170, DDX56, AKAP9, CFL2, CHERP, MYO18A,
IQGAP1, ABL1, TRIP12, H1-1, FRMD4B, HNRNPC, MKI67, DENND2B, CENPA, ABHD15, CD1D, RBM12, KCNJ1, H2AC19, APP, GPR15, RUNX2, ADD1, RGS18, PUM1, IDH2, LRFN4, SGTB, CDK16, NCF4,
ATF7-NPFF, ARHGAP22, ZC3H13, OSBPL10, RALGAPB, PRRC2C, PAK3, RBBP6, TWIST1, CDCA5, CLTA, H2AC20, WIPF2, PRKACA, TCEAL1, RPS6, C2CD2, EML4, CDC42EP4, MYBPC2, EIF1B, PTPN12, ADGRE5, PHRF1, TP53RK,
PPP1R8, BRCA1, NOP2, MATR3, RIN2, LRCH2, DGKZ, JPH1, TRAPPC14, EFHD2, RAPGEF6, NDRG1, PRR15L, RACGAP1, MYCT1, DNPEP, FXYD1, MTF2, DGKD, SLC6A4, DOCK5, PIGB, SCAF11, CDCA2, MAP2,
EP300, H1-6, H3C6, ATF7, UTP25, LMO7, IRAG1, TCF20, FNIP1, MDC1, CHN2, TUBA3D, USP15, TRIM56, BATF, CHKB, ANK3, H3C10, GIT2, LDB1, NEK2, OXSR1, H1-5, PREX1, WNK1,
DUSP9, RND3, YY1, KIF16B, OSBPL11, EIF4H, CXXC5, TUBA1C, MYH9, MAP1A, CDC42BPA, SYNE4, ZNF787, RAPGEF2, HEATR3, DUSP7, SRGAP2, RSRC1, PPP1CC, SUPT16H, BRAF, ACIN1, SLA2, MTCL2, SH2D3C,
LIMCH1, TUBA3E, CAVIN4, RBL2, PTH1R, PHIP, LMBR1, FOXG1, GPKOW, SORBS3, STK10, TFEB, LUZP1, CEP170B, NTHL1, YTHDC1, CAMK2G, H3C3, CYFIP1, AGAP3, VPS13D, ZNRF1, LIMK2, PKP1, KLF2,
BNIP3, LRBA, PPP1R12C, ILK, TBXA2R, CREBBP, WASF2, HNRNPA3, ARHGAP23, KRAS, OSBPL1A, NFIC, PBRM1, SYT6, CDC25C, PA2G4, RPS6KB2
